# vesicle fusion with Golgi apparatus

Organism: Caenorhabditis elegans
Source: Gene Ontology annotations
Aspect: biological process
Evidence codes: IBA biological aspect of ancestor; IEA electronic annotation

The joining of the lipid bilayer membrane around a vesicle to the lipid bilayer membrane around the Golgi.

Genes annotated directly (1):
- uso-1 (Uso1_p115_head domain-containing protein): involved in, IEA

Genes annotated directly: involved in, IBA (4):
- F32D8.14 (Protein YIPF)
- sec-22 (Vesicle-trafficking protein SEC22b)
- vti-1 (t-SNARE coiled-coil homology domain-containing protein)
- Y60A3A.19 (Protein YIPF)

Identifier: GO:0048280
Parent terms: is a vesicle fusion; is a Golgi organization; part of Golgi vesicle transport
